Organism: Mus musculus
Source: miEAA, GO Annotations indirect mature

microRNAs (5):
- mmu-miR-128-3p
- mmu-miR-130a-3p
- mmu-miR-130b-3p
- mmu-miR-301a-3p
- mmu-miR-5135

microRNA set: regulation of MyD88-dependent toll-like receptor signaling pathway (GO:0034124)
